Organism: Mus musculus
Source: Alliance of Genome Resources curated wild-type expression
Aspect: anatomical structure

Genes expressed here (44):
- Adgrg6 (adhesion G protein-coupled receptor G6): (TS28, knock-in reporter) PMID:31215653
- Bcl2a1a (B cell leukemia/lymphoma 2 related protein A1a): (TS23, RNA in situ) PMID:8952545
- Bmx (BMX non-receptor tyrosine kinase): (TS20, RNA in situ) PMID:9323053
- Ccn2 (cellular communication network factor 2): (TS20, RNA in situ) PMID:12712324
- Cdh5 (cadherin 5): (TS19, RNA in situ) PMID:8555485
- Cdkn1c (cyclin dependent kinase inhibitor 1C): (TS21, immunohistochemistry) PMID:11677056
- Cenpu (centromere protein U): (TS19, RNA in situ) PMID:15116101
- Crabp2 (cellular retinoic acid binding protein II): (TS21, immunohistochemistry) PMID:21409183; (TS20, immunohistochemistry) PMID:21409183; 1 more
- Emilin1 (elastin microfibril interfacer 1): (TS21, RNA in situ) PMID:12475644; (TS19, RNA in situ) PMID:12475644
- Epha4 (Eph receptor A4): (TS15, RNA in situ) PMID:11403717
- Esam (endothelial cell-specific adhesion molecule): (TS19, RNA in situ) PMID:11279107; (TS21, RNA in situ) PMID:11279107
- Fn1 (fibronectin 1): (TS17, RNA in situ) PMID:12663486; (TS17, RNA in situ) PMID:26845241
- Gata4 (GATA binding protein 4): (TS20, RNA in situ) PMID:9119112
- Gata5 (GATA binding protein 5): (TS20, RNA in situ) PMID:9119112; (TS15, RNA in situ) PMID:9119112
- Gata6 (GATA binding protein 6): (TS20, RNA in situ) PMID:9119112
- Gja4 (gap junction protein, alpha 4): (TS15, immunohistochemistry) PMID:9285645; (TS15, RNA in situ) PMID:9285645; 1 more
- H19 (H19, imprinted maternally expressed transcript): (TS17, RNA in situ) PMID:31678627
- Hapln1 (hyaluronan and proteoglycan link protein 1): (TS15, immunohistochemistry) PMID:17822691
- Has2 (hyaluronan synthase 2): (TS15, RNA in situ) PMID:10930438
- Hmgn2 (high mobility group nucleosomal binding domain 2): (TS25, RNA in situ) PMID:9727833
- Irx5 (Iroquois homeobox 5): (TS23, RNA in situ) PMID:10926765; (TS19, RNA in situ) PMID:11520674; 1 more
- Irx6 (Iroquois homeobox 6): (TS21, RNA in situ) PMID:11520674; (TS19, RNA in situ) PMID:11335133
- Itga6 (integrin alpha 6): (TS26, immunohistochemistry) PMID:9019241
- Itgb1 (integrin beta 1 (fibronectin receptor beta)): (TS21, immunohistochemistry) PMID:9019241
- Jag1 (jagged 1): (TS17, RNA in situ) PMID:10556292
- Kcne1 (potassium voltage-gated channel, Isk-related subfamily, member 1): (TS27, knock-in reporter) PMID:12741710
- Kdr (kinase insert domain protein receptor): (TS20, RNA in situ) PMID:8356051; (TS22, RNA in situ) PMID:7681362
- Mir503hg (Mir503, Mir351, and Mir322 host gene): (TS15, RNA in situ) PMID:36929003
- Nfatc1 (nuclear factor of activated T cells, cytoplasmic, calcineurin dependent 1): (TS17, immunohistochemistry) PMID:9515963; (TS17, immunohistochemistry) PMID:9515964
- Nos3 (nitric oxide synthase 3, endothelial cell): (TS19, RNA in situ) PMID:18556578; (TS25, RNA in situ) PMID:18556578
- Notch1 (notch 1): (TS15, immunohistochemistry) PMID:17685488
- Npr3 (natriuretic peptide receptor 3): (TS17, knock-in reporter) PMID:27056912; (TS15, RNA in situ) PMID:27056912; 3 more
- Nrg1 (neuregulin 1): (TS17, knock-in reporter) PMID:7477375
- Ostf1 (osteoclast stimulating factor 1): (TS28, knock-in reporter) PMID:28936620
- Pecam1 (platelet/endothelial cell adhesion molecule 1): (TS15, immunohistochemistry) PMID:9285645; (TS17, immunohistochemistry) PMID:9515963; 1 more
- Plekhg5 (pleckstrin homology and RhoGEF domain containing G5): (TS20, immunohistochemistry) PMID:18757825
- Ptprm (protein tyrosine phosphatase receptor type M): (TS20, knock-in reporter) PMID:12895029
- Slc8a1 (solute carrier family 8 (sodium/calcium exchanger), member 1): (TS15, immunohistochemistry) PMID:11458386
- Snrk (SNF related kinase): (TS20, RNA in situ) PMID:12234663
- Tek (TEK receptor tyrosine kinase): (TS19, RNA in situ) PMID:8980224; (TS20, RNA in situ) PMID:1630810
- Tgfb3 (transforming growth factor, beta 3): (TS23, RNA in situ) PMID:12815630
- Thbd (thrombomodulin): (TS26, immunohistochemistry) PMID:28306049; (TS23, immunohistochemistry) PMID:28306049; 3 more
- Vcan (versican): (TS15, RNA in situ) PMID:10930438
- Wt1 (WT1 transcription factor): (TS20, immunohistochemistry) PMID:40593704

Further genes annotated to more specific terms (7):
- Lyve1 (lymphatic vessel endothelial hyaluronan receptor 1)
- Tll1 (tolloid-like)
- Tbx20 (T-box 20)
- Nrp1 (neuropilin 1)
- Ednrb (endothelin receptor type B)
- Vwf (Von Willebrand factor)
- Eng (endoglin)

Structure: atrium endocardial lining
Identifier: EMAPA:32745
Parent terms: is a endocardial lining; part of heart atrium
Child terms with annotated genes: left atrium endocardial lining (12); right atrium endocardial lining (12)
